Organism: Mus musculus
Source: Alliance of Genome Resources disease annotations
Evidence codes: IEA electronic annotation

Associated genes (9):
- Cftr (CF transmembrane conductance regulator): implicated via orthology, IEA based on CFTR (Hsa)
- Chit1 (chitinase 1): implicated via orthology, IEA based on CHIT1 (Hsa)
- Gc (vitamin D binding protein): implicated via orthology, IEA based on GC (Hsa)
- Il1b (interleukin 1 beta): marker via orthology, IEA based on IL1B (Hsa)
- Mbl2 (mannose-binding lectin (protein C) 2): marker via orthology, IEA based on MBL2 (Hsa)
- Mmp9 (matrix metallopeptidase 9): marker via orthology, IEA based on MMP9 (Hsa)
- Tap1 (transporter 1, ATP-binding cassette, sub-family B (MDR/TAP)): implicated via orthology, IEA based on TAP1 (Hsa)
- Tnf (tumor necrosis factor): marker via orthology, IEA based on TNF (Hsa)
- Wfdc2 (WAP four-disulfide core domain 2): implicated via orthology, IEA based on WFDC2 (Hsa)

Further genes annotated to more specific terms (21):
Ap1b1, b2b1200Clo, b2b1519Clo, b2b1700Clo, b2b2350Clo, Ccdc39, Ciroz, Daw1, Dnaaf3, Dnah11, Dnah5, Dnai1, Dnai2, Drc1, Foxj1, Odad2, Odad3, Scnn1a, Scnn1b, Scnn1g, Slit2

Disease: bronchiectasis
A bronchial disease that is a chronic inflammatory condition of one or more bronchi or bronchioles marked by dilatation and loss of elasticity of the walls resulting from damage to the airway wall leading to the formation of small sacs on the bronchial wall and impairment of cilia mobility in the lung. Inflammation of the bronchial wall increases mucus secretion which serves as a breeding ground for bacteria. Bronchiectasis is caused by repeated respiratory infections, immune deficiency disorders, hereditary disorders (cystic fibrosis or primary ciliary dyskinesia), mechanical factors (inhaled object or a lung tumor) or inhaling toxic substances.
Identifier: DOID:9563
Synonyms: bronchiectases; Polynesian bronchiectasis
Parent terms: is a bronchial disease
Child terms with annotated genes: Kartagener syndrome (19); bronchiectasis 1 (2); bronchiectasis 2 (1); bronchiectasis 3 (1)
